# Dienochlor

Organism: Homo sapiens
Source: DSigDB
Evidence: PubChem bioassay activity

Targets (3):
- POLK (DNA polymerase kappa): Potency 6.7016 uM
- THRB (thyroid hormone receptor beta): Potency 31.6228 uM
- VDR (vitamin D receptor): Potency 3.1623 uM
